Organism: Homo sapiens
Source: Gene Ontology annotations
Aspect: molecular function
Evidence codes: IBA biological aspect of ancestor; IDA direct assay; IEA electronic annotation; IMP mutant phenotype; ISS sequence or structural similarity; NAS non-traceable author statement; TAS traceable author statement

Genes annotated directly (3):
- ADRA1A (adrenoceptor alpha 1A): enables, IMP PMID:37563160; TAS PMID:7737411; NAS PMID:9490024; IEA; 1 more
- ADRA1B (adrenoceptor alpha 1B): enables, TAS PMID:1328250; IEA; ISS; IBA
- ADRA1D (adrenoceptor alpha 1D): enables, TAS PMID:10820200; IDA PMID:7746284; IEA; IBA

GO term: alpha1-adrenergic receptor activity
Combining with epinephrine or norepinephrine to initiate a change in cell activity via activation of a G protein, with pharmacological characteristics of alpha1-adrenergic receptors; the activity involves transmitting the signal to the Gq alpha subunit of a heterotrimeric G protein.
Identifier: GO:0004937
Synonyms: alpha1 adrenoceptor
Parent terms: is a alpha-adrenergic receptor activity
